arrhythmogenic right ventricular dysplasia 11
Rattus norvegicus, Alliance of Genome Resources disease annotations

An arrhythmogenic right ventricular dysplasia that has material basis in heterozygous mutation in the desmocollin-2 gene (DSC2) on chromosome 18q.

Identifier: DOID:0110082
Synonyms: ARRHYTHMOGENIC RIGHT VENTRICULAR CARDIOMYOPATHY, TYPE 11; ARVC11; ARVD11; familial arrhythmogenic right ventricular dysplasia 11; familial arrhythmogenic right ventricular dysplasia 11, and mild palmoplantar keratoderma with or without woolly hair; familial arrhythmogenic right ventricular dysplasia 11, with mild palmoplantar keratoderma and woolly hair
Parent terms: is a arrhythmogenic right ventricular cardiomyopathy
Evidence codes: IEA electronic annotation

Associated genes (1):
- Dsc2 (desmocollin 2): implicated via orthology, IEA based on DSC2 (Hsa)
